Organism: Homo sapiens
Source: DisGeNET, all sources
Class: Neoplastic Process

Score 0.3 or more (15):
RUNX3, CD86, CD53, GATA3, GFI1, IL2RB, IL10, CIITA, NOTCH2, SERPINA1, POU2F2, PTPRC, EOMES, IKZF1, IKZF3

Score below 0.1, mostly text-mined (26):
- SST (somatostatin)
- ASCL1 (achaete-scute family bHLH transcription factor 1)
- CHGA (chromogranin A)
- CRP (C-reactive protein)
- ELK3 (ETS transcription factor ELK3)
- EPHB1 (EPH receptor B1)
- ERBB2 (erb-b2 receptor tyrosine kinase 2)
- GAST (gastrin)
- GCG (glucagon)
- GLO1 (glyoxalase I)
- GNA12 (G protein subunit alpha 12)
- GRN (granulin precursor)
- HMGA1 (high mobility group AT-hook 1)
- IL2 (interleukin 2)
- IL6 (interleukin 6)
- INSR (insulin receptor)
- NFKB1 (nuclear factor kappa B subunit 1)
- NTRK1 (neurotrophic receptor tyrosine kinase 1)
- SLC6A2 (solute carrier family 6 member 2)
- TEK (TEK receptor tyrosine kinase)
- TPM3 (tropomyosin 3)
- VEGFA (vascular endothelial growth factor A)
- CXCR4 (C-X-C motif chemokine receptor 4)
- SCML2 (Scm polycomb group protein like 2)
- SMUG1 (single-strand-selective monofunctional uracil-DNA glycosylase 1)
- ORAI3 (ORAI calcium release-activated calcium modulator 3)

Disease: Gastro-enteropancreatic neuroendocrine tumor
UMLS: C2930967
